Organism: Arabidopsis thaliana
Source: Gene Ontology annotations
Aspect: cellular component
Evidence codes: IBA biological aspect of ancestor

Genes annotated directly: part of, IBA (6):
- AT1G60700 (SMAD/FHA domain-containing protein)
- AT1G75530 (Forkhead-associated (FHA) domain-containing protein)
- AT3G53860 (INO80 complex subunit D-like protein)
- emb1967 (Forkhead-associated (FHA) domain-containing protein)
- WDR5a (Transducin/WD40 repeat-like superfamily protein)
- WDR5b (Transducin/WD40 repeat-like superfamily protein)

GO term: NSL complex
A histone acetyltransferase complex that catalyzes the acetylation of a histone H4 lysine residues at several positions. In human, it contains the catalytic subunit MOF, NSL1/KIAA1267, NSL2/KANSL2, NSL3/KANSL3, MCRS1, PHF20, OGT1, WDR5 and HCF1.
Identifier: GO:0044545
Synonyms: non-specific lethal complex
Parent terms: is a H4 histone acetyltransferase complex
